Phenotype: chemical compound accumulation: normal (1-phosphatidyl-1D-myo-inositol 3,5-bisphosphate)
Species: Saccharomyces cerevisiae S288C
Database: Saccharomyces Genome Database phenotype annotations
Parent terms: is a chemical compound accumulation: normal

Genes whose perturbation gives this phenotype (1):
- FIG4 (phosphatidylinositol-3,5-bisphosphate 5-phosphatase): null, classical genetics PMID:11950935
